# Ciprofloxacin

Organism: Homo sapiens
Source: Harmonizome dataset CTD Gene-Chemical Interactions
Set type: chemical
Association: gene-chemical associations by manual literature curation
Measurement: association by literature curation

A quinolone that is quinolin-4(1H)-one bearing cyclopropyl, carboxylic acid, fluoro and piperazin-1-yl substituents at positions 1, 3, 6 and 7, respectively. (Chemical Entities of Biological Interest Ontology, CHEBI_100241)

Genes (36):
PGD, TOP1, CDKN1A, PON1, TNF, CASP8, DHODH, IL3, CXCL2, ABCC4, NOD2, CDK1, IL4, MMP13, PARP1, CASP3, PLK1, CXCL8, CDK2, CASP9, MMP1, CHEK1, IL1B, BAX, IL1A,
G6PD, CSF2, CCNB1, IFNG, MMP3, TOP2A, CCNE1, IL10, CYP1A2, CYP3A4, BCL2

Link: http://ctdbase.org/detail.go?type=chem&acc=D002939
